GO term: oxaloacetate transmembrane transporter activity
Species: Sus scrofa
Database: Gene Ontology annotations
Description: Enables the transfer of oxaloacetate, the anion of oxobutanedioic acid, from one side of a membrane to the other.
Identifier: GO:0015131
Parent terms: is a C4-dicarboxylate transmembrane transporter activity
Aspect: molecular function
Evidence codes: IBA biological aspect of ancestor; IEA electronic annotation; ISS sequence or structural similarity

Genes annotated directly (2):
- SLC25A10 (solute carrier family 25 member 10): enables, IBA
- UCP2 (uncoupling protein 2): enables, IEA; ISS
